Organism: Arabidopsis thaliana
Source: AGRIS AtRegNet

Confirmed direct targets, activated, PMID 25265867 (1):
- VND7 (vascular related NAC-domain protein 7)

Transcription factor: LBD18 (AT2G45420)
